Arthritis, Juvenile Rheumatoid
Homo sapiens, Harmonizome dataset HuGE Navigator Gene-Phenotype Associations

Set type: phenotype
Association: gene-phenotype associations by automated GWAS curation
Measurement: genetic association by text-mining

Genes (147):
ABCB1 ABCC1 ABCC3 ABCG2 ACE ADAD1 ADORA2A ADRB2 AFF3 AMPD1 ANGPT1 ATIC ATXN2 BACH2 C5 CALCR CCL2 CCL21 CCL5 CCR3 CCR5 CD14 CD226 CD247 CD40
CD80 CDK6 CIITA CLEC16A COG6 CRH CTLA4 CTSH CXCL8 CYP19A1 DDR1 DHFR ERAP1 ERBB3 ESR1 FAM177A1 FAS FCAMR FCRL3 FOXP3 FPGS GGH GSTM1 GSTP1 GSTT1
GZMB HLA-A HLA-B HLA-DPB1 HLA-DQA1 HLA-DQB1 HLA-DRB1 HLA-DRB3 HLA-G HMOX1 IFIH1 IFNA1 IFNG IL10 IL11RA IL12A IL13 IL18 IL18RAP IL19 IL1A IL1B IL1R1 IL1RN IL2
IL20 IL21 IL23R IL24 IL2RA IL4 IL4R IL6 IL7R INS IRF1 IRF5 IRF6 ITPA JMJD1C KIF5A LPP LTA MAPKAPK2 MBL2 MEFV MIF MIR146A MMEL1 MTHFD1
MTHFR NAA25 NFKBIL1 NLRP3 NOD2 PRF1 PRKCQ PRL PRORP PSMA6 PSMB8 PSTPIP1 PTPN2 PTPN22 PTPRC RAB27A RGS1 RSBN1 SERPINA1 SERPINA6 SH2B3 SH2D2A SHMT1 SLC11A1 SLC19A1
SLC26A2 SLC46A1 STAT4 SUMO4 TAGAP TAP1 TAP2 TAPBP TGFB1 TIMMDC1 TLR2 TLR4 TNF TNFAIP3 TNFRSF1A TNFRSF1B TRAF1 TYMS UBASH3A UNC13D VDR VTCN1
